# RT4

Organism: Homo sapiens
Source: Harmonizome dataset CCLE Cell Line Gene Mutation Profiles
Set type: cell line
Association: gene-cell line associations by mutation of gene in cell line
Measurement: gene mutation by hybrid capture sequencing

Human urinary bladder transitional cell carcinoma; established from a recurrent well-differentiated transitional papillary tumor of the urinary bladder (clinical stage T2, histological grade G1, treated with gold grains 2 years earlier and diathermy after recurrence 10 months later) of a 63-year-old man in 1968. (BRENDA Tissue and Enzyme Source Ontology, BTO_0002870)

Genes (102):
- AAK1 (AP2 associated kinase 1)
- ABCC3 (ATP binding cassette subfamily C member 3)
- ACACA (acetyl-CoA carboxylase alpha)
- ADAM28 (ADAM metallopeptidase domain 28)
- AKAP12 (A-kinase anchoring protein 12)
- AKAP9 (A-kinase anchoring protein 9)
- ALPK1 (alpha kinase 1)
- ALPK2 (alpha kinase 2)
- ARID1A (AT-rich interaction domain 1A)
- ASPH (aspartate beta-hydroxylase)
- ATP10A (ATPase phospholipid transporting 10A (putative))
- BAP1 (BRCA1 associated deubiquitinase 1)
- BCL2L2 (BCL2 like 2)
- BCL3 (BCL3 transcription coactivator)
- BCR (BCR activator of RhoGEF and GTPase)
- BICRA (BRD4 interacting chromatin remodeling complex associated protein)
- BRD2 (bromodomain containing 2)
- BRD4 (bromodomain containing 4)
- CASTOR3P (CASTOR family member 3, pseudogene)
- CDK11B (cyclin dependent kinase 11B)
- CDKN1A (cyclin dependent kinase inhibitor 1A)
- CEP43 (centrosomal protein 43)
- CHD1 (chromodomain helicase DNA binding protein 1)
- CHD8 (chromodomain helicase DNA binding protein 8)
- CHIC2 (cysteine rich hydrophobic domain 2)
- CLTCL1 (clathrin heavy chain like 1)
- CNTN6 (contactin 6)
- CTBP2 (C-terminal binding protein 2)
- CUBN (cubilin)
- DACH1 (dachshund family transcription factor 1)
- DDR2 (discoidin domain receptor tyrosine kinase 2)
- DNAH8 (dynein axonemal heavy chain 8)
- DYRK1A (dual specificity tyrosine phosphorylation regulated kinase 1A)
- EDN1 (endothelin 1)
- EIF2AK2 (eukaryotic translation initiation factor 2 alpha kinase 2)
- EIF4E (eukaryotic translation initiation factor 4E)
- EPHA6 (EPH receptor A6)
- EPHB6 (EPH receptor B6)
- ETV1 (ETS variant transcription factor 1)
- FLI1 (Fli-1 proto-oncogene, ETS transcription factor)
- FN1 (fibronectin 1)
- GRIA3 (glutamate ionotropic receptor AMPA type subunit 3)
- GTSE1 (G2 and S-phase expressed 1)
- HIF1A (hypoxia inducible factor 1 subunit alpha)
- HNF1A (HNF1 homeobox A)
- HSP90B1 (heat shock protein 90 beta family member 1)
- ILK (integrin linked kinase)
- ITGB4 (integrin subunit beta 4)
- ITPR2 (inositol 1,4,5-trisphosphate receptor type 2)
- KLK7 (kallikrein related peptidase 7)
- LRP6 (LDL receptor related protein 6)
- LRRC7 (leucine rich repeat containing 7)
- MAF (MAF bZIP transcription factor)
- MAMDC4 (MAM domain containing 4)
- MAML2 (mastermind like transcriptional coactivator 2)
- MAML3 (mastermind like transcriptional coactivator 3)
- MAP3K1 (mitogen-activated protein kinase kinase kinase 1)
- MAP3K14 (mitogen-activated protein kinase kinase kinase 14)
- MAP3K4 (mitogen-activated protein kinase kinase kinase 4)
- MAP3K7 (mitogen-activated protein kinase kinase kinase 7)
- MAPK3 (mitogen-activated protein kinase 3)
- MAPK8 (mitogen-activated protein kinase 8)
- MAPKAPK3 (MAPK activated protein kinase 3)
- MARK3 (microtubule affinity regulating kinase 3)
- MECOM (MDS1 and EVI1 complex locus)
- MGA (MAX dimerization protein MGA)
- NCAM1 (neural cell adhesion molecule 1)
- NCOA3 (nuclear receptor coactivator 3)
- NEK3 (NIMA related kinase 3)
- NEK9 (NIMA related kinase 9)
- NFIA (nuclear factor I A)
- NOTCH3 (notch receptor 3)
- NOTCH4 (notch receptor 4)
- NPM1 (nucleophosmin 1)
- NPR1 (natriuretic peptide receptor 1)
- PAX3 (paired box 3)
- PAX5 (paired box 5)
- PAXIP1 (PAX interacting protein 1)
- PGR (progesterone receptor)
- PIK3C2G (phosphatidylinositol-4-phosphate 3-kinase catalytic subunit type 2 gamma)
- PLK2 (polo like kinase 2)
- PPARG (peroxisome proliferator activated receptor gamma)
- PRAG1 (PEAK1 related, kinase-activating pseudokinase 1)
- PRKD3 (protein kinase D3)
- PRKDC (protein kinase, DNA-activated, catalytic subunit)
- PTPRT (protein tyrosine phosphatase receptor type T)
- RELA (RELA proto-oncogene, NF-kB subunit)
- RHOA (ras homolog family member A)
- RPS6KL1 (ribosomal protein S6 kinase like 1)
- SLC6A8 (solute carrier family 6 member 8)
- SPEN (spen family transcriptional repressor)
- STK25 (serine/threonine kinase 25)
- STK31 (serine/threonine kinase 31)
- TMEM123 (transmembrane protein 123)
- TNFRSF10B (TNF receptor superfamily member 10b)
- TNNI3K (TNNI3 interacting kinase)
- TP63 (tumor protein p63)
- TPR (translocated promoter region, nuclear basket protein)
- TSC1 (TSC complex subunit 1)
- TSSK3 (testis specific serine kinase 3)
- TTN (titin)
- WRN (WRN RecQ like helicase)
